GO term: heparanase activity
Species: Xenopus tropicalis
Database: Gene Ontology annotations
Description: Catalysis of the endohydrolysis of (1->4)-beta-D-glycosidic bonds of heparan sulfate chains in heparan sulfate proteoglycan.
Identifier: GO:0030305
Parent terms: is a hydrolase activity, hydrolyzing O-glycosyl compounds
Aspect: molecular function
Evidence codes: IEA electronic annotation

Genes annotated directly (1):
- hpse (heparanase): enables, IEA
